Organism: Caenorhabditis elegans
Source: WormEnrichr library GO Biological Process GeneRIF
Set type: genes linked to the term through PubMed papers that mention both

Genes (11):
- abts-1 (Anion exchange protein)
- aqp-8 (Aquaporin-9)
- clh-1 (CBS domain-containing protein)
- clh-3 (Chloride channel protein;Chloride channel protein clh-3)
- erm-1 (Moesin/ezrin/radixin homolog 1)
- exc-4 (Chloride intracellular channel exc-4)
- kcc-2 (K+/Cl-Cotransporter)
- lgc-55 (Ligand-Gated ion Channel)
- slo-2 (RCK N-terminal domain-containing protein)
- trt-1 (Telomerase reverse transcriptase)
- ttx-7 (Inositol monophosphatase ttx-7)

Gene list: chloride transport (GO:0006821)
